# rno04010 MAPK signaling pathway

Organism: Rattus norvegicus
Source: miEAA, miRWalk Pathways mature

microRNAs (28):
- rno-miR-24-3p
- rno-miR-290
- rno-miR-30d-5p
- rno-miR-338-3p
- rno-miR-320-3p
- rno-miR-30a-5p
- rno-miR-499-5p
- rno-miR-1-3p
- rno-miR-124-3p
- rno-let-7d-5p
- rno-miR-331-3p
- rno-miR-322-5p
- rno-miR-21-5p
- rno-miR-132-3p
- rno-miR-494-3p
- rno-miR-99a-5p
- rno-miR-335
- rno-miR-212-3p
- rno-miR-30b-5p
- rno-miR-214-3p
- rno-miR-134-5p
- rno-miR-376b-5p
- rno-miR-18a-5p
- rno-miR-328a-3p
- rno-miR-9a-5p
- rno-miR-30c-5p
- rno-let-7a-5p
- rno-miR-30e-5p
